Organism: Mus musculus
Source: Enrichr
Each entry lists genes associated with a phenotype.

Serpinc1, Naglu, Adora2a, Fmod, Stra6, Prss56 (MP:0002698 abnormal sclera morphology)
Asxl1, Trp53, Kat14 (MP:0002700 opacity of vitreous body)
Wwtr1, Spta1, Mdk, Sptb, Dcn (MP:0002704 tubular nephritis)
Grhpr, Slc26a1, Slc2a9 (MP:0002708 nephrolithiasis)
Cadps2, Mir375, Aldh1b1, Thra, Gcgr, Lepr, Pdx1 (MP:0002710 increased glucagon secretion)
Snap25, Chrm3, Pcsk2, Il6, Kcnj11, Gper1, Dbh, Cacna1e (MP:0002711 decreased glucagon secretion)
Gys2, Mgam, Gbe1, Hmgb1, Prkab2 (MP:0002715 decreased glycogen catabolism rate)
Kiss1, Nhlh2, Lepr, Gnrhr, Kiss1r, Ptch1 (MP:0002716 small male preputial glands)
Per2, Kiss1, Sgta, Traf6, Uaca (MP:0002717 abnormal male preputial gland morphology)
Ntrk3, Tgfb3, Sema3d, Hmox2 (MP:0002726 abnormal pulmonary vein morphology)
Shh, Wdr19, Sp8, Rspo2, Gli3 (MP:0002728 absent tibia)
Nfix, Kcnq1, Kmt2d, Six1, Fgf10 (MP:0002729 abnormal inner ear canal morphology)
THUMPD3-AS1, Ntrk1, P2rx3, Phf24, Bhlhe22, Tacr1 (MP:0002735 abnormal chemical nociception)
Pip, Top3b, Atp2b4 (MP:0002742 enlarged submandibular lymph nodes)
Adam19, Hspg2, Hectd1, Adam17, Foxc1, Ackr3, Hbegf, Zfpm2 (MP:0002748 abnormal pulmonary valve morphology)
Npr3, Hmga2, Fgfr3 (MP:0002758 long tail)
Tgif1, Invs, Pkd2, Bicc1, Nodal (MP:0002767 situs ambiguus)
Acan, Sfrp2, Chsy1, Hmga2 (MP:0002772 brachypodia)
Brip1, Tsc22d3, Safb2, Dmrt1 (MP:0002776 Sertoli cell hyperplasia)
Ptgfr, Lhcgr, Chst8, Fshr, Rspo1, Npc1 (MP:0002783 abnormal ovarian secretion)
Cdk4, Gnrh1, Bcl2l2 (MP:0002785 absent Leydig cells)
Ar, Dhh, Amhr2, Star, Fkbp4 (MP:0002789 male pseudohermaphroditism)
Eif2ak3, Tnf, Cyp7a1, Cyp8b1, Nkx2-3 (MP:0002791 steatorrhea)
Slc6a8, Asns, Dtnbp1, Brd7, Carf, Syn2, Dcdc2a (MP:0002800 abnormal short term object recognition memory)
Cacnb3, Spred1, Rasgrf1, Dlg4, Grid2, Cacna1b, Nptx2, Ubr1 (MP:0002802 abnormal discrimination learning)
Gmfb, Grid2, Fmr1, Kcnma1, Myo5a, Gfap, Hcn1, Ptpn4 (MP:0002807 abnormal eye blink conditioning behavior)
Fkbp8, Ambra1, Hoxb13 (MP:0002809 increased spinal cord size)
Slc4a1, Exoc6, Ank1, Hk1 (MP:0002814 hyperchromasia)
Tgfb1, Enam, Csf1, Nectin1, Dmp1, Sp6, Amelx, Dspp (MP:0002817 abnormal tooth mineralization)
Col1a1, Fam20c, Dmp1, Map3k11, CTSV (MP:0002819 abnormal pulp cavity morphology)
Faah, Abcb1b, Scn10a, Cnr1, Rxrg, Snca (MP:0002822 catalepsy)
Bdkrb2, Agtr1a, Umod, REN, Agt (MP:0002829 abnormal juxtaglomerular apparatus morphology)
Eda, Efemp1, Col1a1, Padi3, Atp7a, Vegfa, Gsdma3 (MP:0002832 coarse hair)
Rgs2, Klf15, Foxm1 (MP:0002844 aortic hypertrophy)
Zeb1, Jag1, Eya1, Shh, Igf1r, Hmx3 (MP:0002858 abnormal posterior semicircular canal morphology)
Faah, Usp46, Eps8, Shank2 (MP:0002863 improved righting response)
Nfkbia, Syk, Ptpn22 (MP:0002869 increased anti-insulin autoantibody level)
Tpo, Thrb, Dio1, Gfra4, Atcay, Lrpap1, Tshr (MP:0002876 abnormal thyroid physiology)
Prkcz, Kit, Myo5a, Rab27a, Mitf (MP:0002877 abnormal melanocyte morphology)
Hgs, Kcnq1, Lama2, Myo5a (MP:0002880 opisthotonus)

Collection: MGI Mammalian Phenotype 2017
